# ZNF511 (zinc finger protein 511)

Organism: Homo sapiens
Source: ChEA3 tissue library, cervix
Content: genes co-expressed with the factor in samples of this tissue

Co-expressed genes (300):
NUDT1, NCBP2AS2, CCDC51, SGF29, RILP, RAB5C, SLC25A38, UQCC4, HSD17B10, ENKD1, PREB, MRPL16, EXOSC4, MRPL10, GDE1, COPRS, MTA2, NENF, RP11-977G19.10, HRAS, PMF1, FXR2, ARL8A, ISOC2, TUBG1,
TWNK, EFNA3, GADD45GIP1, MRPL34, FLYWCH2, GUCD1, GET3, SAC3D1, MRPL12, BABAM1, SIRT6, MRPL28, BORCS6, MRPS26, TRIR, MRPL4, FTSJ3, BAP1, PHB1, RBM42, PFN1, PIERCE1, UBL7, EMC6, SAP30,
WDR46, ECHS1, MCRS1, PEBP1, MRPL54, RNF220, CRIP1, ZNF775, PEMT, AP1S1, ATP5MF-PTCD1, MYDGF, RPUSD2, UBE2M, EMC8, NDUFB10, POMGNT2, PSMD3, TRAPPC1, NOB1, DDX54, FKBPL, TMED1, CHST14, MRPL43,
UBALD2, RPL19, RTL8A, MRPS34, PCBD1, MLF2, PWWP2B, MIF, PDK2, UBL4A, BLOC1S4, DGCR6L, PIAS4, NME1, MCAT, CDIPT, SPR, PRDX2, PHF23, PPP1R14B, MPDU1, GPKOW, THAP11, SNRNP25, PAF1,
PFDN6, CLPTM1, CDC37, LMAN2L, TUFM, AC112497.1, ITPKA, MRPS12, TIMM17B, CDC34, CNPY3, ENDOG, SP2, TNNC1, PSMC3, TIMM22, ASPHD1, TESC, THAP4, PSMB6, C19orf53, JOSD2, BEX3, NT5C3B, NDUFB11,
AAMP, ATP6V0C, MRPL41, EMC7, SRM, ICAM3, TMED9, PMF1-BGLAP, PDXP, NICOL1, STBD1, LMAN2, DPH2, TLE5, POLR2L, ELP5, SPATC1L, SNX8, CDK5, NDUFA8, SLC25A20, RNF187, PRELID1, CAPNS1, PLK1,
ITPA, COPE, PES1, RPL8, PEX14, METTL13, BBLN, CFL1, HSPBP1, NSDHL, EFNA2, C1QBP, CCDC102A, CCDC124, NMT1, AC007325.4, ZNF777, TMEM147, WBP1LP2, CYB5R3, SOX12, ROM1, GALR2, SDF2L1, SF3A1,
XKR8, USP5, MANF, FBL, TMCC2, ERI3, PQBP1, CSK, TBC1D13, TEAD4, LMTK3, SIX2, DMAC1, LRP3, SSNA1, CCNO, EXOSC5, COX10, CHCHD6, KAT5, NME2, LAGE3, U2AF2, KCNH4, TXNDC11,
MZT2B, NAA10, RP11-80H5.5, TSR3, MRGBP, HDGF, MPV17L2, SDF4, SCAND1, YIF1A, AC006011.4, FARSA, RBMX2, CDYL, MRM3, GRINA, SARS2, TBC1D25, HCN2, BARX1, NACC1, RMDN3, SLC25A6, PRDX5, SLC61A1,
MEA1, SNU13, RING1, RTN4R, FSCN1, TLX3, UBTF, TMEM120A, EIF3G, COPS7A, PA2G4, SUV39H1, PAFAH1B3, MRPL2, TUBB6, MEN1, VKORC1, DOHH, NR1H2, NELFB, SOX18, YBX1, FRAT2, TMEM109, MRPL37,
MAP2K2, SLC25A11, DDX23, PIMREG, DLL3, TMEM160, NME4, B4GALT2, EMD, PSRC1, TPM2, NAA38, RITA1, KLHDC3, SURF2, MTFP1, ECE2, CTU1, CCDC107, ECSIT, DLX1, GTF3C2, POP7, KIAA2013, RPS11,
NDUFB7, NOC4L, CDC20, SSRP1, DPP3, RNASEK, EIF3B, RTL8C, IDH3G, ERAL1, PEX39, TCF3, HNRNPF, CPTP, CDKN1B, PSMG3, SOD1, NFKBIL1, NAXE, IMP4, NDUFS3, FKBP2, INO80B, NRGN, SDHAF1
